# thrombopoietin-mediated signaling pathway (GO:0038163)

Organism: Homo sapiens
Source: miEAA, GO Annotations indirect mature

microRNAs (78):
hsa-let-7a-5p, hsa-let-7c-5p, hsa-let-7d-5p, hsa-let-7e-5p, hsa-let-7f-5p, hsa-miR-1-3p, hsa-miR-1236-3p, hsa-miR-1237-3p, hsa-miR-124-3p, hsa-miR-1247-3p, hsa-miR-1248, hsa-miR-1289, hsa-miR-129-5p, hsa-miR-135a-5p, hsa-miR-135b-5p, hsa-miR-151a-5p, hsa-miR-16-5p, hsa-miR-192-5p, hsa-miR-204-5p, hsa-miR-211-5p, hsa-miR-215-5p, hsa-miR-25-3p, hsa-miR-26b-5p, hsa-miR-28-5p, hsa-miR-30b-5p,
hsa-miR-3159, hsa-miR-3160-3p, hsa-miR-32-5p, hsa-miR-335-5p, hsa-miR-363-3p, hsa-miR-367-3p, hsa-miR-3689d, hsa-miR-377-5p, hsa-miR-380-5p, hsa-miR-3940-3p, hsa-miR-4257, hsa-miR-4327, hsa-miR-4433b-3p, hsa-miR-4487, hsa-miR-452-3p, hsa-miR-455-3p, hsa-miR-4755-5p, hsa-miR-4778-3p, hsa-miR-4793-3p, hsa-miR-5006-3p, hsa-miR-500a-3p, hsa-miR-508-5p, hsa-miR-558, hsa-miR-5584-3p, hsa-miR-563,
hsa-miR-5691, hsa-miR-576-3p, hsa-miR-6086, hsa-miR-6134, hsa-miR-6165, hsa-miR-623, hsa-miR-6499-3p, hsa-miR-6512-3p, hsa-miR-6516-5p, hsa-miR-6720-5p, hsa-miR-6805-3p, hsa-miR-6826-3p, hsa-miR-6832-3p, hsa-miR-6849-3p, hsa-miR-6851-5p, hsa-miR-6868-3p, hsa-miR-6875-3p, hsa-miR-6880-5p, hsa-miR-6885-3p, hsa-miR-708-3p, hsa-miR-766-3p, hsa-miR-767-5p, hsa-miR-7703, hsa-miR-7847-3p, hsa-miR-877-3p,
hsa-miR-92a-3p, hsa-miR-92b-3p, hsa-miR-98-5p
